Organism: Homo sapiens
Source: DSigDB
Evidence: PubChem bioassay activity

Targets (1):
- DUSP3 (dual specificity phosphatase 3)

Compound: 2-cyclohexyl-N-phenylacetamide
